Organism: Homo sapiens
Source: miEAA, miRPathDB GO Biological process mature

microRNAs (7):
- hsa-miR-125b-5p
- hsa-miR-128-3p
- hsa-miR-196b-5p
- hsa-miR-218-5p
- hsa-miR-22-3p
- hsa-miR-29b-3p
- hsa-miR-34a-5p

microRNA set: heterochromatin organization
